Set: negative regulation of G2/M transition of mitotic cell cycle
Species: Homo sapiens
Database: Harmonizome dataset GO Biological Process Annotations 2025
Description: Any cell cycle regulatory process that decreases the rate or extent of progression of a cell from G2 to M phase of the mitotic cell cycle. (Gene Ontology, GO_0010972)
Link: http://amigo.geneontology.org/amigo/term/GO:0010972
Set type: biological process
Association: gene-biological process associations from curated gene annotations
Measurement: association by literature curation

Genes (34):
ABRAXAS1, ARTN, AURKB, AVEN, BABAM1, BABAM2, BARD1, BRCA1, BRCC3, CDK5RAP3, CFH, CHEK1, CHFR, CHMP4C, ETAA1, GPR132, INIP, INTS3, MRE11, NABP1, NABP2, PABIR1, PDIK1L, PINX1, PKMYT1,
RAD50, RBBP8, RFPL1, SERPINA2, STK35, UIMC1, VPS4A, WEE1, ZFYVE19
